GW771127A
Homo sapiens, Probes & Drugs

Targets (10):
- FLT4 (fms related receptor tyrosine kinase 4): inhibitor; biochemical pActivity 7.29
- CYP2C9 (cytochrome P450 family 2 subfamily C member 9): biochemical pActivity 5.85
- DDR2 (discoidin domain receptor tyrosine kinase 2): inhibitor; biochemical pActivity 5.78
- CYP2D6 (cytochrome P450 family 2 subfamily D member 6 (gene/pseudogene)): biochemical pActivity 4.8
- RET (ret proto-oncogene): inhibitor; biochemical pActivity 6.13
- KDR (kinase insert domain receptor): biochemical pActivity 8.25
- DDR1 (discoidin domain receptor tyrosine kinase 1): inhibitor; biochemical pActivity 6.4
- PDGFRB (platelet derived growth factor receptor beta): inhibitor; biochemical pActivity 5.76
- CYP2C19 (cytochrome P450 family 2 subfamily C member 19): biochemical pActivity 4.7
- CYP3A4 (cytochrome P450 family 3 subfamily A member 4): biochemical pActivity 4.65
